Organism: Homo sapiens
Source: miEAA, miRWalk GO mature

microRNAs (20):
hsa-miR-1-3p, hsa-miR-142-3p, hsa-miR-34a-5p, hsa-miR-93-3p, hsa-miR-455-3p, hsa-miR-22-3p, hsa-miR-210-3p, hsa-let-7b-5p, hsa-miR-124-3p, hsa-miR-148a-3p, hsa-miR-361-5p, hsa-miR-505-3p, hsa-miR-335-5p, hsa-miR-200c-3p, hsa-miR-30a-5p, hsa-miR-877-5p, hsa-miR-26b-5p, hsa-miR-148b-3p, hsa-miR-128-3p, hsa-let-7f-5p

microRNA set: GO0007631 feeding behavior
